Organism: Danio rerio
Source: FishEnrichr library GO Biological Process 2018
Set type: genes annotated to a Gene Ontology biological process

Genes (53):
abl1, abl2, blk, btk, camk2a, flt4, LOC101882006, LOC101883541, LOC795735, LOC796099, lyn, mapkapk3, mapkapk5, pimr130, pimr135, pimr136, pimr140, pimr141, pimr142, pimr144, pimr145, pimr146, pimr147, pimr148, pimr150,
pimr151, pimr152, pimr153, pimr154, pimr156, pimr158, pimr159, pimr46, pimr47, pimr48, pimr50, pimr51, pimr53, pimr54, pimr55, pimr56, pimr62, ptk2ba, ptk2bb, ptk6a, ptk6b, runx1t1, si:ch211-165a10, si:ch211-202m22, stk10,
ulk1b, yes1, yrk

Gene set: pimr138
